cytoskeletal protein binding
Homo sapiens, miEAA, miRPathDB GO Molecular function mature

microRNAs (22):
hsa-miR-1-3p, hsa-miR-103a-3p, hsa-miR-135a-5p, hsa-miR-155-5p, hsa-miR-192-5p, hsa-miR-206, hsa-miR-21-5p, hsa-miR-215-5p, hsa-miR-218-5p, hsa-miR-2861, hsa-miR-30c-5p, hsa-miR-3162-3p, hsa-miR-423-5p, hsa-miR-425-5p, hsa-miR-5188, hsa-miR-615-3p, hsa-miR-6730-3p, hsa-miR-6781-5p, hsa-miR-6883-3p, hsa-miR-8088, hsa-miR-9-5p, hsa-miR-99b-3p
